# Hyperinsulinemic hypoglycemia familial 2

Organism: Homo sapiens
Source: Enrichr library Rare Diseases GeneRIF ARCHS4 Predictions
Set type: genes associated with a disease
Resource: https://www.ncbi.nlm.nih.gov/gene/about-generif

Genes (200):
SMLR1 RAB17 APOM IGFBP1 UGT2B7 MAN1A1 USH1C SSR4 SURF4 GAD2 FTCD KCNK16 F10 CASR EPS8L2 KHK SLC5A9 C4A ZDHHC2 PEMT ABCC6 FGA G6PC1 C1orf115 CFI
SYNGR4 APOC4-APOC2 C3 PDZK1 ARSL C2 HYAL1 ANG AMBP ACAT1 UGT2B10 SHISAL2B F5 HGD PIGZ CPB2 PTPN3 SLC37A4 MLXIPL HLF MAT1A CHGB PCK2 GPT2 UCN3
ADCYAP1 FGFR4 PARM1 AGFG2 GC RGL3 SERPINF2 PAH FGL1 EHHADH FAM47E-STBD1 ORM2 POR SELENOP MTTP SCGN NR1I2 SEC16B MST1 PTPRN SLC25A34 EPB41L4B APOA2 PCBD1 GNAS
NR0B2 ADH6 MNX1 TF NEUROD1 ERO1B PHKG1 PCSK2 PPM1H NKX2-2 ITIH3 ALDH4A1 CLDN7 MYO1D HADH MYH14 CMTM4 SAR1B GAMT GDA TSPYL1 DUSP9 EPCAM PRODH2 G6PC2
PDX1 ABCC2 FMO5 TPD52 F2 RGN EPS8L3 MAFA ASGR1 TMED6 GJB1 VIL1 SLC13A5 C2orf72 CHDH RP11-407N17.3 ERBB3 SCGB2A1 COL27A1 SERPIND1 SEMA4G RAP1GAP IAPP HPN SERPINA7
PIPOX RTKN FABP1 PTPRN2 SMPDL3A APOH SCG5 FGB TSHR C5 SLC7A2 PAPSS2 AGT SYT7 FXYD2 F11 IGSF1 ITIH2 ABCG5 APOB VWA5B2 SLC30A8 CPE ASGR2 SLC39A5
RNF128 ALB EPHX2 INS RRBP1 RBP4 SLC38A3 GPC3 ABCG8 VTN PROC SLC39A14 C4B_2 ELAPOR1 TMEM59 A1CF CYP4V2 SLC38A4 NR1H4 HEPACAM2 CYP4F12 SLC7A8 RIN2 SERPINA1 CIROZ
SCG3 SERPINA5 AHSG RPS6KA3 FGG RFX6 PNPO QPCT SLC2A2 ENTPD5 F7 APOC3 TMEM37 PCSK1 PFKFB2 GPX3 UGT2A3 RP11-903H12.5 FAM3B MST1P2 AGMAT WFS1 INS-IGF2 CFB GOLT1A
